# SW780

Organism: Homo sapiens
Source: Harmonizome dataset COSMIC Cell Line Gene Mutation Profiles
Set type: cell line
Association: gene-cell line associations by mutation of gene in cell line
Measurement: gene mutation by data aggregation

disease: transitional cell carcinoma (Cell Line Ontology, CLO_0009199)

Genes (356):
DNAH8, ADGRF5, GABBR1, PAK6, ARID4B, COL9A1, RAG2, VPS33A, VWA5B2, TMEM184A, PYY, UNC13A, DISP3, POLQ, KANSL1, GSTM4, NIN, TTN, PTCHD3, HCN1, AHNAK2, PCDHGA9, FN1, KIF5A, USP39,
PPP2R5D, DNAH6, CLDN17, TOP3A, ABR, RNF213, ANO3, PGBD1, MTUS2, DGKG, RRAGD, WDR62, PTPRT, METTL3, TBC1D8B, RPL31, MXRA5, SLC12A3, FNDC1, MLH3, DCAF8L1, PCDHB16, OPLAH, RNF38, NDOR1,
CD101, SASH1, AFF3, TEX13A, PGM2L1, PITRM1, RIMS2, CCDC81, LMLN, SIN3B, SGIP1, PKD1, SYNGAP1, MAN2B1, THUMPD1, RUNX1, MPP7, PGM2, KLK4, HMMR, ARID3B, VCF2, MARS1, MROH2A, MYO3A,
AHR, THNSL1, EIF2B4, ZNF471, PLRG1, ADGRL2, KRT77, CCDC144A, MED12L, SERPINB4, RANBP2, SBNO1, VAX1, NOL12, TTBK1, DYRK2, TPSD1, DNAH5, GSE1, LRRC7, SLC4A5, GTF2IRD1, CYYR1, ECT2, KLF5,
PTPDC1, KIF5B, KYAT1, VNN1, MATCAP2, MKLN1, DNAH17, LRP1, PLD6, CASS4, ATP11C, SEMG1, DDX60L, LMOD2, DGAT1, TTC9B, MICALL2, XIRP2, E4F1, NOX5, COL1A1, ZFR, IL6, MYO15A, MUC12,
RABL3, USP26, GNPTAB, LRRD1, DDX39B, FOXH1, RPUSD1, CCDC88B, SERPINE3, FAM135B, GPR65, KRTAP9-4, RHOH, ZBBX, MCM3AP, RAB3GAP1, CELSR2, RPE65, MECR, IFT172, ANKRD30B, LHX8, SI, CHRNB4, LRFN1,
DSCAM, CR2, ATP8B2, MGA, CSMD1, KIAA1671, PAPPA2, HOXD12, SLC12A4, FCGBP, SULF1, EPB41L4A, WDR36, PRKACA, PDE3A, CD200R1, MATN2, E2F2, DLG2, CENPE, CADPS, MRPS31, COL4A2, CREBBP, SLC68A1,
PIPOX, NGEF, RAVER2, MSANTD2, PYGB, PPFIA4, RNF40, MYH2, SLC34A2, SCN1B, ARPP21, MICAL3, PRDM2, WNK1, SLF2, GPD1L, FCGR2A, SLC52A3, PSME4, ZNF30, JUND, CDHR1, ATP2B3, FGF9, EPHA2,
WASHC2C, CYP2C8, PDZRN4, TM4SF19, WFS1, DDX1, NAV3, SLC38A1, COL17A1, GMEB1, MDH1B, PRDM9, POTEG, IRS4, MYO1E, PRRT3, NID1, HOXA13, MSLNL, STON1-GTF2A1L, LPIN1, ZNF251, RPGRIP1L, HLA-C, SEL1L3,
CDH1, PCDHGA11, MDN1, NRDC, PCDHGA7, SLC2A14, ATP2A1, DYNC2H1, ANK3, NR2E3, DHX58, ATP9A, PCDHB13, MAD1L1, TMEM119, GANAB, MPO, PRRC2A, CEP104, SLC5A4, ASPH, ABCB5, PYGO1, RHOT1, EGFLAM,
HAO2, CNTNAP2, IDE, IL6ST, ZNF695, PIGR, ZNF276, OR10G8, TMEM174, LAMTOR1, DIXDC1, NTN4, CNTNAP4, MALT1, IFT38, TMEM26, TANGO6, PI4KA, SAMD3, NBPF14, FYCO1, SLC38A11, OBSL1, TGIF2LX, EPHB4,
ATF7IP, SPANXD, TMEM239, PIP5K1C, TACC1, LTBP4, TARDBP, DACH1, CFB, NSD2, PCDHB12, POGZ, PCDH9, ZNF423, TTC7B, KRABD2, PRRC2B, VAV3, TBC1D8, HOOK2, NAPSB, NQO1, DSP, PRL, ADGRG4,
NRG1, TSLIG3A, KLHL32, DNAH10, VCX2, PLAT, IGSF3, HYDIN, MYO9B, GPR179, ACSL1, NLRP9, CORO1B, TRAF6, SNRNP200, TRPM7, SSTR5, CELF3, TSHZ2, MED19, HFM1, NOVA1, SALL1, ATRNL1, TRIM66,
TAGLN, NPNT, STON1, ACLY, ECHS1, HECW1, DDX28, ABCA12, STRN, ENG, SYNE1, GON4L, COPS3, TMEM147, TAP1, OR2W1, YIPF2, ITGAL, TMEM50B, PCDHB18P, RGS11, OR13C4, PCNT, SPATC1, CMTR2,
PRSS16, KIF26A, SPATA31A1, FANCI, SUPT3H, LRP1B
